GO term: dGTP binding
Species: Danio rerio
Database: Gene Ontology annotations
Description: Binding to dGTP, deoxyguanosine triphosphate.
Identifier: GO:0032567
Parent terms: is a guanyl deoxyribonucleotide binding; is a anion binding
Aspect: molecular function
Evidence codes: ISS sequence or structural similarity

Genes annotated directly (1):
- samhd1a (SAM domain and HD domain 1a): enables, ISS
